Gene list: H2BK5ac_H1 (part 1 of 2)
Species: Homo sapiens
Database: Harmonizome dataset Roadmap Epigenomics Histone Modification Site Profiles
Set type: histone modification site profile
Association: gene-histone modification site profile associations by modification of histone near gene in cell or tissue
Measurement: histone DNA-binding by ChIP-seq

Genes (4460):
MIR4476, HPCAL1, ADO, PTN, MIR3184, HSPA4L, AGK, BAG1, DSN1, ALDH6A1, CDCA5, SLC25A32, UFSP2, HDAC2, DNAH1, TRAPPC6B, SCARNA2, MTPN, POLR2F, ZNF230, EEF1AKMT2, FBXO11, ITIH4, NT5C2, LRRC57,
MIR4676, MRPS25, ZNF214, ARHGEF3, BHLHE41, DHFR, HSDL2, RIMOC1, MIR648, COP1, XRCC4, TSPYL3, COPB2, SDE2, SEPHS2, PRMT3, HBS1L, ANAPC1, CFL1P1, ITGB1, ZFP30, BTBD8, CDK13, NDUFC2, TAF7,
SLC33A2, USF1, CISD1, RUFY3, GALNT7, DARS2, ZWINT, DNAJC18, SKA3, HADHB, MIR2110, MED8, RAB19, CS, PHF21A, GABRA5, ADAMTS9-AS2, ERV3-1, PPY2P, DHX35, CEP44, MRPL52, HNRNPH3, COMMD10, MYO9A,
GPALPP1, EFCAB10, LSM1, TMA7, CEP63, NUDT12, MYH10, AIDA, FAM86C1P, SRP9, SKAP2, CASC2, ZNF547, SNF8, ZNF92, VPS26C, SMYD4, RUNDC1, SPRYD4, ZNF717, ANGEL2, HSPA2, FYB2, KTN1, ATP5F1C,
CYP51A1, ARL6IP1, NEK11, ADH5, SMAP1, HSPE1-MOB4, FEM1B, CTPS1, PAH, TXNDC12, NUP58, EIF2AK2, ZNF501, CNPY2, SUMO1, SNORD38A, PIGV, PCLO, LOC100507250, HACL1, BRI3BP, SIX5, SDHAF4, EIF1B, HSPA5,
SLC25A40, SRSF11, RANBP10, NPRL2, PATJ, KRT80, RREB1, KRABD3, NELFB, STARD3NL, KBTBD7, CYB561A3, CKAP5, MRPL30, VPS54, SRSF3, SNORA16A, VPS33A, NONO, DHX29, GAR1, ITSN1, MAML1, TAX1BP3, ZNF639,
RHBDD3, MGME1, RAPGEF6, FBXO30, CDC27, TLR3, MICOS10, ZNF140, CWC15, SUGT1, PIGF, ZNF614, ADCY3, PYGM, LOC100129917, TPT1, IFT22, PIH1D1, HAUS6, NINJ2, CASP2, TAOK1, BABAM2, GANC, MACROD1,
WASF1, SARS2, MAP2K1, SPTBN1, STPG2, CEP83, NDRG3, PCBP4, PKIB, WASF2, MYLK3, TANGO6, ZNF667, LMBR1L, AKAP9, TMEM175, FOXJ2, MORF4L1, GOLGA7, NLN, SSX2IP, RDH13, LY75, AK9, RNF34,
UBE2Z, PADI1, C1orf56, STXBP3, SETD6, PLK1, SCARB2, MYNN, MIR4460, ECD, ATP6V0D1, CCDC87, KLHL32, LOC100289495, HSD52, TMEM278, ZNF75A, ZNF335, TOB2, GPHRA, INSM1, CLASP1, DCAF7, NDUFA5, TIA1,
LPP, SRP19, TRAF3, DYNLT1, GPR63, CALY, NRBP1, TMEM131, PACC1, ATXN2L, EARS2, RANBP2, NMNAT1, LMBR1, CD9, ZFY, HMGA2, GPN3, QPCTL, CDK10, PIKFYVE, CARMIL1, MCAT, PPIB, BEX3,
KCTD20, TRAPPC13, KIF27, TRIM59, ZNF10, TSN, ANKRD26, FBXO17, TPGS2, BSN, SC5D, DLD, PAX3, RPL38, MED11, NPHP1, GALT, TMEM97, GCFC2, ESF1, SIAH1, ALDH3A2, SEPTIN10, RNF122, ZNF418,
WDR4, CREBRF, ZSCAN21, MADD, NHERF1, ZNF432, RIF1, EXPH5, SRGAP3, BPIFB2, GTF2B, REV3L, PRIMA1, INKA2, KLF4, BCAS3, RBM8A, ETFDH, NCKAP1, TMSB4X, ALDH18A1, ILF2, SAP18, YIPF6, PRR13,
SMARCE1, RHOB, ATG3, SLC1A6, CD164, TRAPPC3, FIG4, POC1A, ZNF579, AMOTL2, HS2ST1, PLPP2, VWA5A, DCTPP1, PPDPF, OGFOD1, TMEM9B, PTRH2, BRME1, EFCAB7, C2CD5, MIB1, TPK1, SNX14, MIR4253,
MAP1LC3A, ZBTB20-AS1, NDUFS3, PKM, RELA, KHSRP, PRMT9, ETV6, FGFR4, RASSF3, TRPC1, LIN7A, ALG13, VTI1B, FGFR1OP2, METTL22, SETDB2, TRAP1, FASTKD2, MRPS18C, C2CD3, RIC8B, ATP6V0E1, FAM234A, TMED1,
BATF2, CLTC, PRDX2, AKT1S1, TMEM68, LAMTOR5, CLPX, UAP1, PTGDR, PIGM, PEX3, DCAF11, GATAD2B, VDAC1, DCTN4, ELP1, OSBPL11, CISD3, TUBGCP4, GLYR1, USP49, METTL5, SUCLA2, AGBL5, MAPKAP1,
UBAP1, SUMF2, TRIM37, SLC26A2, MICOS10-NBL1, FIP1L1, ING2, MRPL22, AAR2, ZNF2, RPL39, GLE1, CHMP3, ZNF14, LOC100289511, SCYL3, USP43, RAB11A, DUSP12, ATF2, DECR1, CIAO2A, PRDM9, TMEM143, CISD2,
ISG20L2, IGF2BP1, AASDH, NDUFB3, POMP, IGF1R, GTF3C6, IGHMBP2, UBE2K, INPP5A, FLAD1, SETD2, FAM91A1, ARPP19, NBR2, KIF9, FBXO22, AGL, DDR2, DCPH1, PISD, PLXDC2, CKAP2, BSCL2, SLC25A5,
KLHL42, UVSSA, YTHDC1, EIF2B5, AQP5, BBS4, GRK4, NCR1, NSFL1C, LOC100128288, GPHA2, ZSCAN12, GSTT1, PJA2, COX7A2, ARNT, TM2D3, HYCC2, LOC100288123, CMSS1, CENPV, CENPL, SPG21, PYGL, RFPL2,
OXSR1, HPS5, TRIM44, CH25H, SELENOF, PHIP, ZDHHC3, ZNF114, MTF1, MED15, GLA, ZGRF1, DRC12, BCL6, SNX32, BET1, TXLNGY, GRPEL1, H2BC4, PRTFDC1, PHRF1, TCP11L1, SLC30A9, DYNC2H1, LEO1,
RAB2A, LINC00612, RMDN3, EFCAB13, BEND6, CATSPERQ, CDCA2, NUP88, RWDD1, ZNF793, C5orf34, MVB12A, CBY1, H4C9, MPV17, ASB3, NXN, OXA1L, NOL3, UBE2E1, RAB5A, ANXA2, SERBP1, ZFAND2A, ARL1,
TCP1, ZNF490, SNORD83B, SRSF6, ACTR3B, SLC25A12, RUNX3, PLEKHF1, AZIN1, CHST2, RNF181, PIP4K2C, CAP1, DENND1B, TCF12, NAPB, TMEM131L, ZNF341, IPMK, UBAP2L, TMEM161B, SRRT, MAP3K4, NPHP3-ACAD11, YAE1,
GUCY1B2, YES1, ARRDC1, ZFYVE26, NID2, ASPHD2, ZNF788P, MARK1, RRN3, ACOT2, CDIPT, VCPKMT, VPS25, EXOC5, ATRAID, INTS7, NDUFC2-KCTD14, DIAPH1, G6PC3, WDR53, AGO2, DORIP1, SLITRK5, OS9, TMEM222,
PHTF1, PNPLA2, TSHZ2, RPL7L1, PNN, TYW5, RTN2, PCK2, TMSB4Y, FBXW2, RRP1B, MCCC1, RIC8A, MAN1B1, FAM216A, NMT1, HMGXB3, RAP2A, ASNSD1, USP11, DNAJA1, CFAP73, FAM156A, PTPN14, COPB1,
TMX1, HACL2, HAX1, IFT74, OGDH, RASAL2, UBE2D3, HECTD4, ECH1, PRDM10-DT, SPRY4, SLC9B1, SNX5, TRAPPC6A, WDR12, AK5, TUG1, KBTBD3, CPAP, TRAM1, ZC2HC1A, ANXA4, IDH3G, WARS1, PPP4R2,
DNAJC7, PFDN1, NUDC, C18ORF21, SUGP1, NDUFAF3, ADAMTS4, FAM149B1, TDP1, EFHB, ZNF345, AKIRIN1, RAVER2, CBX3, WAC, UBAC2-AS1, NIT1, NICN1, TTC23L, UBE4B, OLFML3, RAB33B, EXOSC4, HSD17B4, IMMP2L,
COA6, CCNJL, AP2B1, DNAH14, SIKE1, BLOC1S6, TCAIM, AUP1, PLEKHA5, PSMA3-AS1, DDX18, SLC25A44, FAAP100, BASP1-AS1, HSP90AB1, TMEM203, FMN1, TXLNB, TOP6BL, PLXNB1, DHRS4, LRPPRC, NEFM, WFDC9, LENG9,
HAND1, DBIL5P, LPCAT4, DRG1, MBD6, SLC20A2, KDM4D, KPNA3, ACER3, RAPGEF2, MRPL54, PHOSPHO2-KLHL23, ATG12, MATN4, DOCK7, LOC151484, THOC5, PRKN, ANXA1, LOC646626, SMG1, TCF25, THRAP3, RPS27L, DUSP22,
RETREG3, ADI1, MIR3975, TM2D2, SGPL1, EXOSC2, ARFGEF1, ZNF426, CRK, LDHB, NEDD8-MDP1, UBQLN1, NEXN, VCPIP1, CDK5RAP1, ZMYM4, ATP5F1A, FAM110D, AP1M2, KCTD5, METTL21A, ZDHHC16, NSMCE3, SRSF1, OSBPL1A,
ALG8, PARVA, SEC22C, KANK1, ADNP2, ZNF615, MRPS12, PALM2AKAP2, ERGIC1, GIN1, GABPA, CDK16, SCAND1, ME1, TP53BP1, PLPP5, KCTD13, CDK12, IFT70B, TTC21B, TTC8, CD46, CHST4, RAET1K, NEIL2,
NUP214, MIR423, SNORD2, HAGH, SLC39A13, METTL18, TMEM185B, DNAI4, CDKAL1, C17orf58, SIPA1L1, CDR2, ANTXR1, PHF5A, ATP6V1H, NXF1, ZNF213, MIR25, FAM120B, SLC35A4, PRC1, SLC20A1, PPME1, BDNF-AS, PAXIP1,
SH3BGR, GALNT2, RHOJ, SLC35A1, PPIL1, ABT1, SETD9, C1orf74, SP4, DMAP1, ASIC2, ZNF226, ACP6, MME, ANKRD40, ZNF512, FARSA, MDH1, AGPAT5, IFT70A, SLC22A8, SAR1A, LOC100506178, H2AC20, EPRS1,
KHDRBS1, MKS1, KPTN, PLA2G3, ARHGEF17, GTF3C2, ARL5A, ZNF274, FZD2, ATPAF1, BNIP2, LOC100506368, MRGPRG-AS1, RPL10, ATP6V1B1, TMEM267, B3GALNT2, DCAKD, USP16, CCT6B, CRADD, SSBP1, PCNA-AS1, ETNK1, EDEM2,
RLIM, DKC1, ACP1, COXFA4, APPBP2, SNORD77, CIT, NMNAT2, PMPCB, ATM, ELOVL1, LRR1, COMMD6, RBPJ, APC, RAB39A, WDFY3-AS2, CLDN6, HMGN2, SH3GLB1, APAF1, ISCA2, IKZF4, SETD3, GRK3,
AHCTF1, WDPCP, PWP1, ABHD6, KLK14, KDF1, KARS1, DERL3, DEPDC5, ISG20, OR2F2, PGAM5, ZNF148, FUT9, TIMM8B, MIR635, RBM12B-AS1, TATDN2, TAF2, WWTR1-AS1, EIF2S3, NDFIP2, CCT2, SNORD49B, POP1,
UBE2Q2, MSANTD4, ACOT13, SNX2, ESCO1, SNORA14B, NUFIP1, AKTIP, OSR2, NXPH2, TMEM116, GFOD2, LDLR, RRM1, RSL24D1, TYW2, HGS, NUDT16L1, TEC, NDC1, SCAF4, PRKRIP1, BRMS1L, GPR153, TMBIM4,
TTC17, ITPR2, HACE1, ZMYM2, JMJD6, ADAM10, BUD23, DDX20, SCFD1, AHCYL2, INSYN2B, CACFD1, STOM, N4BP2, HARBI1, WASL, TRUB1, USP47, AP5M1, ZFP82, MIR4442, TRIM21, C2orf15, MBIP, LOC440600,
ORC6, TMEM128, ANKIB1, RB1CC1, NECTIN3, STAG1, EYA3, GLIPR1L2, CASC3, GPR137B, ZCCHC7, PDIA3, CSAD, SLC9A8, FBXO40, RUSC2, MSH4, NRAS, MIR211, KDM2A, MANF, RAD23B, LATS2, ZNF141, ZNF493,
PEBP1, SLC38A9, METTL17, MED20, ZC3HAV1, PPAN-P2RY11, MTTP, KLC1, CC2D1A, ANKRD34B, LPXN, GSTP1, REV1, YWHAB, LOC100505658, SSR1, AMDHD1, MTHFD2L, RAB40C, TDP2, EPM2AIP1, TJP2, IP6K2, PPIL4, LOC100507462,
POLDIP3, PLAC8, CLOCK, PIWIL3, MLX, GEMIN4, PCDH9, CIAO1, NEK4, ZSCAN29, STAT1, DR1, PPCS, TRA2A, ZNF300, PRR15L, ZNF737, CADM1, GFPT1, SLC9A3-OT1, ZNF184, BYSL, FAF1, DPY19L3, GON4L,
HADH, CKS2, FLII, HSPA9, CCDC59, ROCK1, GUF1, ZNF93, RPL22L1, FDPS, EXOC7, RPS27, LOC100289361, WDR17, NUDT15, PNPLA6, ATP5MC3, SCAF11, KDM6A, CACYBP, IFNAR1, MBD5, POLR1C, ACTL7A, KHNYN,
ALG3, ANGPTL8, RPL27, CDK18, MMS22L, PELI2, PSME2, PAQR8, COPG1, PBK, CAPZA1, NOVA1, RAP1A, NDUFA11, TENT2, TRMT1L, JRKL, SLF2, TNFRSF18, FNBP1L, PPWD1, CTBS, GGPS1, PHF8, CDKN2AIP,
STMN1, RNPC3, CNOT3, UTP15, NDUFV2, ATG14, FLOT2, HTATIP2, HPD, ANKRD17, FSD1L, RBM4B, SNORD76, MOV10, CMBL, GPATCH2L, ULK4, MOSPD3, CASP3, MIR365A, LYSET, APOC1, RTCB, NCAPG, OIP5-AS1,
ERC1, LRRC49, ZNF33A, MIR4453HG, RGS2, SLC10A7, SIRT5, FLJ30679, GLI3, KIAA0825, PIGB, ZNF808, ZMYM6, SNX3, RBM23, CDC7, EPS8, MLLT10, NOL12, ADRB2, ZNF428, WDR48, CUL1, ZBTB20, RBM15,
RCBTB1, TIMMDC1, ABCC10, TBCK, PSMB2, YIPF5, CYB5D1, LARP1B, ZMAT4, BLVRB, BCAS2, CETN3, NIPA2, ZNF431, PPP2R3C, DOLK, DCLK1, CAGE1, ZNF260, ZFP69B, WDR11, MIR611, TTLL1, CBR4, RTKN2,
COA7, MSMO1, MIR4470, ARCN1, MAGED1, ZNF391, TIAL1, SLC27A1, S1PR3, SMIM20, CCT6A2P, MAU2, MYRIP, OPN4, KCNN2, YY1AP1, TXNL4A, PLK4, PLEKHG5, MIEF2, CFAP68, PABPC1, ZNF785, WDR33, HSPA8,
ZNF229, UQCR10, MGST3, MCM2, ANP32E, NVL, ESRRG, RRM2B, WASHC5, ZNF302, KIF22, ZNF271P, CENPQ, UBL7, SPCS2, LOC100271832, SPRYD3, SAC3D1, SLC15A2, GLMN, TP53, DDX46, CCM2L, CFAP20, MREG,
WDR36, BRCA2, SPSB2, HSP90AA1, MRPL33, CCNH, SYT1, PEX10, ADGRA3, CFAP298, SMARCAL1, SYNRG, LOC100506023, HNMT, SART1, PEMT, MRTFA, SMG7, FAM227B, CDH24, WDR20, DDX50, CYCS, ZNF844, ZNF791,
EEF1AKMT1, SEPTIN11, HEBP2, STK36, RTCA, UBE3A, IL27RA, AP5Z1, GMPS, XPNPEP3, MIR641, RP1L1, PSMD7, CYB5R2, MED30, CDC26, BCL2L2-PABPN1, FBXO34, DCAF10, NUF2, FANCD2, SACS, CDH11, GMNN, MINPP1,
HACD4, RFX3, KCNAB3, KRTAP10-1, RTP4, TRAPPC2, HIF1A, TOX, PHF7, SERP1, TOMM70, RGS7BP, UBXN4, AFDN-DT, TIAM1, ERGIC2, SMG7-AS1, SNORD12B, ACBD6, MIR484, VAMP4, GSTA4, RAC2, ARID4A, TOR1AIP1,
PLD1, MIR4449, ZMYM1, ZDHHC14, TJP1, TARS1, GTF3C4, SEC14L1, PPIH, CAPRIN2, RASSF9, CAVIN3, NBR1, SNRPD1, TRMT2A, HNRNPA0, RPN2, NOP53, CAPRIN1, EPB41L4A-AS1, PROSER1, DISP1, PPAN, RGP1, CD52,
DHFR2, CRKL, IST1, SF1, UBR4, PAICS, SENP6, TOR3A, LNPEP, LINC00304, CNOT6L, C11orf71, MIR4733, MOB4, PYROXD1, MICU2, ACAD10, TNFAIP8, NHLRC2, ANXA7, EPHB6, RHBDF1, HNRNPA2B1, KIAA1328, ZNF195,
LRRC34, RNF220, PSMD4, PHLDA1, GGA1, TM9SF3, MTFR1L, KNL1, COPE, MOCS3, H3P6, DTX4, EAF2, PHF14, ASIC1, COX10, CLHC1, TYK2, AQR, ZNF592, GNB2, ZFP1, ELAC2, NME1-NME2, RBM25,
RFC4, DNAJB9, SIK3, LOC100506083, MDM2, XRRA1, ZIC5, PSEN1, DENND6A, AP3B1, ECRG4, TBC1D22B, ZNF805, ZNF776, ZSCAN30, ADD1, SAP25, CCDC126, MTHFD1, LINC01618, SYPL1, IFNGR1, MCM8, ZCCHC10, LRRC1,
RBFA, ITGA3, PLEKHH1, RRP7BP, CHST11, DXO, RAB27B, CCDC159, CELSR2, PAFAH1B1, PRELID1, KLHDC2, GDAP1, MARVELD2, TIMM22, THAP2, ALKBH4, SRSF10, HMGB2, EPHA4, RBM14, FHIP1A, RHBDD1, LCORL, DPAGT1,
NELFA, UBB, AKIRIN2, TRMT61B, AFF4, RHPN1, C5orf22, RAP1GDS1, PRSS27, MBD1, LDAF1, BRCA1, LIPT1, MSH3, CLDN12, SNORD4B, GTPBP8, TM2D1, RSRP1, PRKCI, DNAI7, TAPBPL, ZNF880, ARFIP2, NSRP1,
HIGD2A, RNF168, ACSM6, CPT2, VPS26A, EIF1AY, RNASEH2C, SAP30BP, FRG1, RYBP, SLC35E3, ZNF252P, PDGFD, ZNF677, PFKFB2, FAM222B, HJURP, HAS2, CEP85, MAP3K7, TRAK2, DPH2, FRAT1, UQCRB, CNIH4,
RBMS3, YRDC, WDR27, ZNRF2, BTG1, C2orf69, TAS1R3, CALHM1, TRDMT1, NDUFAF4, BMS1, TRPM2, MATCAP2, CCAR1, SAYSD1, CPEB3, ACTR5, ASXL1, SPAG7, GAL3ST4, TRIP12, ROMO1, SLC35B1, FANCC, SMIM13,
PCYT1A, MAP3K21, RIMKLB, STARD10, HDAC1, TOX4, TUFT1, RNASEH1, EBP, SF3B6, CMTR2, AVEN, PTGR2, CAMKMT, ZNF784, IFT81, CDC40, TRNAU1AP, GINS4, PKD2, MIR4309, FBXL20, FTCD, GBA1, PRKCH,
XBP1, MIR3678, GSS, PTP4A2, ZDHHC17, STAG3L4, INCENP, DNM1L, MRPS9, DRG2, QTRT2, SPTSSB, SPACA4, TOP2B, ZNF638, PPP4R3A, AQP11, CD24, HNRNPLL, ALAS1, SPCS3, CARF, NDUFA10, LRRC8B, EEF2KMT,
ANKRA2, LNP1, ZNF573, POFUT4, PC, CCDC34, SIL1, EEF1B2, CYTH2, PCM1, ABI1, SND1, TRAF6, ANAPC13, WTAP, GTSE1-DT, RAN, PPBP, ATP6V1C1, TRAPPC8, ZFP36, TMPO, RBM27, RBM43, FRMD4A,
PARK7, ST13, MKLN1, MTFR2, ARHGEF16, APBB3, KAZN, ROCK2, SSBP3, TMEM209, HERPUD2, SLMAP, EIF4E2, SNX16, CTNNB1, ECE2, LRRC23, CRTC1, E2F1, ACKR5, DDX31, OBSL1, TMEM169, DPM1, ORAI2,
ZDHHC12, ZNF12, XPO4, AFG1L, TOM1L1, FITM1, GPN2, DNAJC9-AS1, ZNF385D, C16orf46, MIS18A, EIF2A, YIPF2, TAF13, DIXDC1, TMEM86B, ZNF266, FAM221A, LCMT1, SWAP70, KBTBD4, LOC100507634, LOXL3, BIRC2, TBC1D23,
TDG, MDS2, RAD21-AS1, PAWR, WDR45B, TMEM114, OTULIN, PCBD2, GDI2, ALX1, CASP8AP2, DEPDC1B, NPPC, ZNF85, EID1, MCTS1, PNO1, NUCKS1, SRPK1, DCAF12, ZKSCAN4, MARCHF3, C2orf68, SENP7, GOLGB1,
TMEM132E-DT, RAP1B, UBL5, LLGL2, CNOT2, LMTK1, G6PD, UQCRQ, ZNF45, ZNF461, GPR148, TMEM243, CAPG, CELF1, NUSAP1, MYLK-AS1, SIRT1, STARD3, DCTD, HIRA, ASXL2, F11R, YPEL3, HTR7P1, CCDC51,
ARL4C, PEAK1, BCS1L, RBBP7, HDDC2, CMTM7, HMGCS1, PGAM1, ZNF346, SPAG17, DNAJB12, HNRNPK, ZFYVE19, LCAT, ZNF442, HMBS, MRPL21, THAP10, TLE1, NFU1, FKBP1B, ZCRB1, ZNHIT6, CPSF3, ATP5MG,
LOC100506207, NDUFB5, TRPC4, ANKRD13C, ATL2, KCTD2, RBSN, CBL, SCGB2B3P, PPP1R3D, MIR4254, SNTB2, RPAP1, PITX1, TEX35, NDRG2, HIKESHI, SIGLEC7, ARSJ, TSGA10, CNOT9, ST7L, NUBP1, DDX19A, SNORD116-12,
ZMPSTE24, FZD4, NME1, ARB2A, ZBED5, GZMM, DARS1, SEPSECS, MMADHC, INTS3, NPHP3, CUL5, NOP16, NUDCD1, FDXACB1, ZFAND4, TAF12, SS18, ELOVL6, RABGEF1, EVX2, PI4KB, SREK1, ABI2, SIK2,
PTCD2, ZDHHC21, IL10RB, PRDX6, CAMKK1, ZBTB43, TMEM132D, MIR433, EMC4, FBXL17, FIRRM, NLE1, LOC389247, PLAAT5, EIF2D, TNPO3, ALG6, ERVFRD-1, U2AF2, SLC19A2, OIP5, SUPV3L1, FOXN2, MIR4530, ZNF875,
MARF1, IREB2, ZNF433, MED28, SMC1A, RBM39, ZNF511, LDOC1, LOC730102, THADA, MANBA, GALNT3, TP53INP2, PRIM2, NHLRC1, PRKCA, CCT3, NF2, LYSMD1, KAT7, PRDM11, MIR4645, UBE2N, UTP3, COL21A1,
COPG2, ACTR2, SNORA17A, TAS1R1, LARS2, TFCP2, UBE2V2, ISL1, BSN-DT, GLUL, BRD9, RAB18, TMEM230, SNRPD2, TIGD1, TOMM20, GDAP2, MIR492, NDUFB6, LOC90834, TRIO, FGF1, TRERF1, UQCC4, DDX41,
YEATS4, STAP2, F3, BTBD17, CHMP1B, L2HGDH, FLJ37035, OPA1, ERVMER34-1, ZNF546, ASH2L, GNAI1, KCNG3, C16orf90, C3orf80, PEG10, COX16, APBA2, MYO6, STK4, PRLH, XPR1, GTF2E2, TSC22D1, LGALS4,
TTC12, COMMD7, ECI1, CHMP5, MMP11, RBM33, COPA, CPPED1, CCDC142, DNAJC27-AS1, RPP14, IDI1, LENG8, TRIM62, ZNF3, RANBP1, NLRP14, RPIA, CCDC66, ATP5MK, KBTBD2, UBXN7, AGPS, ZMAT5, SEPTIN7,
ZNF542P, RAI14, TAF10, NECAP2, THEM4, HMGCR, CDCA4, MPC2, KDM4A, ZKSCAN1, FGF2, DDX59, SEC23A, UQCRC2, WASHC4, EIF6, ZNF527, PRRC2C, SIPA1L3, AHI1, LYRM7, RNLS, HEATR1, WDFY3, PTPRCAP,
ZC3H18, JMJD7, SPIB, URM1, CACNB1, CCT4, NLRP12, NIBAN2, KIF5B, NAA16, FCF1, LOC374443, SLC25A35, ST7-OT4, CATSPER2P1, MTRFR, ZNF215, OPA3, FLJ42393, SELENOK, CASD1, USP48, ZBTB8B, ENTPD2, C19orf44,
MARCHF4, APPL1, AHSA1, EFHC1, MED26, ZIC2, LOC286190, ZNF641, C8orf33, LOC100129027, WDR3, RNF32-DT, TCEANC2, MDH1B, HIPK3, H2AZ2, WDR62, CLDN5, SLC7A1, DGCR6L, NOP58, DSEL, HOMEZ, ZNF571, SPECC1,
IP6K1, PGM2, FAM86C2P, NDUFA3, PBDC1, POLD3, ELK1, LINC00239, PSMD9, GSPT2, WDR5B, RAB1A, MYO5A, OGFR, ARF4, DLST, YARS1, CDC42BPA, PEX13, ASB2, UTP6, SMPD4, M6PR, ZNF561, MIR3615,
XRCC6, BCLAF1, SHPRH, WDR41, GOLM2, MEMO1, ARMC10, ZNF460, CHMP4A, MIR4707, S100A7P3, VPS37A, LOC100499484, SLC39A1, TOMM7, CCNB2, DTL, NTN4, FBXO38, RRP12, MIR4659B, DPYSL3, ZNF273, ZNF582, KLHL28,
SAMD4A, ZNF264, SRSF2, LOC338963, MSANTD3, PTPN12, SHROOM3, ZMYM5, TMEM168, DLGAP1, GRIP1, RMRP, KCTD16, LOC100507564, ADK, MIR4515, RTRAF, RBKS, EXOC8, VMA22, PLEKHB1, TPM2, BTD, ADCY4, DDIAS,
ZNF836, VKORC1, NF1, PITPNB, PIK3CA, AMACR, CEP20, NME7, TAF3, NRG3, UTP20, RFC5, LOC284023, UQCC1, FGF23, LOC100506314, CPQ, ZNF331, RHBDL2, POC5, COX20, CMC2, PGAP4, SH3RF1, LTAP1,
ZNF154, FBXW4, PLEKHA3, MIR191, NIN, LUZP6, LOC145783, PGAP1, NDUFB8, HNRNPD, IFT80, MRPL11, ADAMTSL1, ZBTB35, PIK3R3, POLR3C, SELENOV, POLR1E, TATDN1, FBXL18, NUDT21, EMX2OS, CHRD, ALDH5A1, GDE1,
HYPK, PRKAR1B, MIS18BP1, C9orf85, HDGFL2, BOLA3, MRPL37, ARGLU1, HOMER3, MRPL34, POLE3, ZNF706, GLRX5, CLCN7, RPSA2, LCTL, OCIAD1, TESK1, PKHD1, GTF2H1, CHERP, KRABD5, CLCN2, GORAB, ZNF277,
SUPT16H, UBAC2, HSPBP1, AIG1, RBM28, EIF4A1, DDX52, DLG1, STAT6, ZNF506, BAMBI, NSL1, H2AC11, MAF, ARMCX4, CYB5A, NDUFA9, POLM, ZFYVE27, PPP1R15B, LOH12CR2, HMG20A, ACTC1, PNPLA4, ASPH,
INO80D, CFAP418, AMZ2P1, DDI2, UBFD1, CAMK2N2, MANEA, MIR4754, MVK, SLAIN2, AP1AR, SAMTOR, PPIEL, GABPB2, DPH5, GABPB1, PLAA, LOC100287015, SNRPA, SLC44A1, JMJD1C, FABP5, CGRRF1, PTGES3, IQCB1,
ZBTB39, ANTXR2, ADAM17, CPEB4, C1RL, VEGFA, HCG25, JPH2, RBM10, ZDHHC6, PPIA, TPGS1, IGF2BP2, TEN1, SSH2, RALA, AP3B2, LIAT1, BTBD7, ZC3H14, MACF1, FAM219A, NUP153, MED14, CHAC2,
DDI1, DYNC2I2, STAMBP, MRPS18A, SFT2D3, DHTKD1, GSTO2, GRIA4, VIPAS39, TMCC1, STXBP4, NFYA, NAPRT, TBCA, MYO3A, MGAT2, INO80B-WBP1, SGCB, RBBP5, CDH2, ATP1B3, EXTL1, RECQL5, SNORA65, SNORD110,
MIR367, ZNF74, DAP3, ZBED10P, FOS, TMA16, PSPC1, DCTN1, TSPYL1, VAT1L, NUP107, SLFN12, ZNF613, VPS50, ATG7, ATF1, ERP29, PIANP, FAM86DP, TMEM205, FREM2, DHX40, FAXDC2, CARD9, LYRM1,
DHX36, LOC100130451, TTC3, HAAO, WFDC2, DNAL1, EIF1AD, ALKBH8, PRKAG1, TNFRSF10D, ITGB8, LOC100630918, ZNF135, BTBD1, FNTB, IRGQ, MYT1L, MASP1, PCNP, THYN1, CHD2, TRRAP, MTPAP, POLR2M, BOLA3-DT,
C11orf58, SCAND3, S100A4, CCDC93, UBE2L3, ATP8B1, HOMER1, RFT1, FNDC4, LRRC46, BLZF1, SLC35E4, SELENBP1, SNORD58B, FAM20B, CAMSAP2, FLCN, RPAIN, TARDBP, COQ5, ALDH4A1, CCNK, ITPKC, TFB2M, IPO9,
TMEM147, KIAA0753, CAMK4, PSME3IP1, RFK, SUPT4H1, RAD9A, PABPC1L, PDCD7, ERLIN2, SERINC1, RALBP1, GGCX, MRPL51, STK32B, RANBP6, LPIN3, C12orf57, MAPKAPK5-AS1, BRAF, SPATA17, TMCO1, SET, SYAP1, TOE1
